InterPro Predicted Protein Domain Annotations
Organism: Homo sapiens
Source: Harmonizome
Protein domains predicted for gene products based on sequence similarity to known domain signatures

Rif1: RIF1
  replication timing regulatory factor 1. This gene encodes a protein that shares homology with the yeast teleomere binding protein, Rap1 interacting factor 1. This protein localizes to aberrant telomeres may be involved in DNA repair. Alternate splicing results in multiple transcript variants. [provided by RefSeq, Apr 2010] (NCBI Entrez Gene Database, 55183)
Golgin subfamily A member 7/ERF4: CHIC1, CHIC2, GOLGA7, GOLGA7B
Domain of unknown function DUF4503: SPIDR
Plakophilin-1: PKP1
Nucleolar protein 12: NOL12
Dedicator of cytokinesis 6: DOCK6
TEL2-interacting protein 1: TTI1
Asparaginase/glutaminase: ASPG
Neurotensin/neuromedin N: NTS
Exostosin 3/Exostosin-like 3: EXTL3
Glycosyltransferase AER61, uncharacterised: EOGT, POMGNT2
HIN-200/IF120x: AIM2, IFI16, MNDA, PYHIN1
Protein of unknown function DUF3338: INAVA, CCDC120, FRMD4A, FRMD4B
Syntaxin-17: STX17
Anti-proliferative protein: BTG1, BTG2, BTG3, BTG4, TOB1, TOB2
Peptidase S28: DPP7, PRCP, PRSS16
P2Y12 purinoceptor: P2RY12
Amidinotransferase: DDAH1, DDAH2, GATM
Protein of unknown function DUF155: RMND1
Spindlin-1: SPIN1
Protein strawberry notch homologue 2: SBNO2
Protein of unknown function DUF4582: MEIOC
Peptidase S53, propeptide: TPP1
eRF1 domain 3: ETF1, PELO
Squalene epoxidase: SQLE
Motilin/ghrelin: GHRL, MLN
Colipase: CLPS, CLPSL1, CLPSL2, LRCOL1
Complement B/C2: C2, CFB
GPI mannosyltransferase: ALG12, ALG9, PIGB, PIGZ
Melanoma inhibitory activity protein 3: MIA3
